seryl-tRNA aminoacylation
Arabidopsis thaliana, Gene Ontology annotations

The process of coupling serine to seryl-tRNA, catalyzed by seryl-tRNA synthetase. The seryl-tRNA synthetase is a class-II synthetase. The activated amino acid is transferred to the 3'-OH group of a serine-accetping tRNA.

Identifier: GO:0006434
Parent terms: is a tRNA aminoacylation for protein translation
Child terms with annotated genes: mitochondrial seryl-tRNA aminoacylation (1)
Aspect: biological process
Evidence codes: IBA biological aspect of ancestor; IEA electronic annotation; ISS sequence or structural similarity

Genes annotated directly (2):
- AT5G27470 (seryl-tRNA synthetase / serine-tRNA ligase): involved in, IEA; ISS; IBA
- SRS (Seryl-tRNA synthetase): involved in, IEA
